Transcription factor: ZNF329 (zinc finger protein 329)
Species: Homo sapiens
Database: ChEA3 tissue library, hematopoietic
Content: genes co-expressed with the factor in samples of this tissue

Co-expressed genes (300):
XXBAC-BPGBPG34I8.1, RP11-432M8.19, GLYATL1P4, RP11-403D15.1, ZNF250, COX6CP13, BCLAF3, TTBK2, RPS3P2, ZNF835, HTR1DP1, PTPRM, CBLN3, PPM1H, C9orf43, CPNE8, IL12A, RNASE13, AC073264.6, DGAT1, CLDN7, RP5-994D16.12, STOX2, USP13, AC013286.1,
GLYATL1B, ANGPTL1, FIGN, RP11-27I1.4, ZNF253, TDRD10, PCBD2, RP11-40H19.1, RPL23AP10, OR7D4, RP11-753E22.3, WFDC9, C2orf69P4, RPS4XP1, PAPOLG, TM9SF1, RPL31P63, DYNLT2, AADAT, GFRA4, CSTF1, HAP1, AC017079.3, ACTR6P1, SETD2,
ANKRD13A, ALG3P1, MTND1P20, AASS, KRT36, IFT88, G6PC1, MERTK, AGO3, ITFG1, C1orf50, TMEM130, YWHAQP5, TFAM, PLA2R1, CRYGA, FXNP2, POPDC1, CEP20, MREG, GUSBP8, ADAMTS7P4, MOGAT3, RPA2P3, NRIP1,
UPB1, SH3BGRL2, RP11-288C17.1, TRAPPC5, MYH7B, GLB1L3, RP11-680E19.1, KCNJ5, TCF23, SVOP, GUSBP3, CYP1A2, SLC51A, ZNF679, ZNF969P, SLC29A4, RANP2, WDR13, RP11-432B6.3, DRAXIN, NPFFR1, RERG, CELA3B, SPATA21, GLI1,
RP13-130D24.1, ENPP5, AL139333.1, PDE4C, TACC2, SLC7A14, RP11-382A20.3, SLC28A2, CRK, MITF, AC004920.2, TMEM134, RP11-15G8.1, TPRG1, CAMKMT, RP11-124L9.6, FBXO27, CA13, FER1L4, AL049794.1, RP4-800G7.2, ELL3, USHBP1, PCDHB13, CYP4F8,
AC073065.3, CTC-543D15.1, CHST6, RNF222, CTC-436P18.5, SAMD5, CA5A, TFAP4, RP11-58E21.1, AL354828.1, RP11-420K14.3, TARBP1, FFAR4, HNRNPH1P3, GGT6, MOBP, LRRC74BNL, FUT2, PRSS27, FRG2HP, LRRC53, PLA2G4C, HCAR1, SSTR2, ZNF382,
RP11-346I3.2, ATP6V0D2, PIGR, ARHGDIG, GSG1, TUBA4B, RP13-198D9.4, TNNT2, HOGA1, ADAM29, PCDHGA8, MYT1L, ZNF284, ZNF257, BPNT1, ZNF716, TTC16, AIPL1, RBFOX3, CCDC27, TMEM191C, ZIK1P1, SERF1A, OR7E83P, MMD,
UQCRHL, RP5-961K14.2, ZBTB8B, WDR31, SLC1A6, ELF3, TRMT10B, RPL23AP58, LRRC74B, DRC3, OTUD7B, VSTM4, IQANK1, CCDC198, AC110926.4, WDR59, ZNF527, LGI1, MBNL2, RP11-216F5.1, ZNF20, STXBP3, CTD-2192J16.15, GOLGA6L10, RAB6C-AS1,
ZNF626, SHH, PLPP2, FANCL, MKRN9P, P2RX5-TAX1BP3, ZFP14, ARHGAP8, ZNF793, AC016712.1, PRELP, C2orf92, PRR27, ZDHHC8BP, RP11-382D8.5, WBP2NL, A1BG, TSPAN10, CATSPERB, SULT2A1, MAPKAPK5, SLC47A1, PBX3, ZNF843, RP11-484L7.1,
FAM3A, CCDC40, TSLIG3C, CEP126, ARID1B, STMND1, CCNB3P1, HSF5, CFAP74, PANK1, RAB18, MAPT, MRPS17P1, OLAH, RNF207, NPTXR, RP11-2I17.1, LUZP2, LYPD5, SLC30A2, HAMP, AC009967.3, COX18, LHFPL5, ANKRD36B,
CTSLP2, SLC6A4, AAMDC, EML1, PIPOX, ARHGEF4, KCTD19, RP11-286N22.8, SPATA6L, C12orf76, Z97634.3, FAM227A, GALR1, MCMDC2, GREB1, MAS1, CEBPZOS, SEC14L6, RP11-678L1.1, GIPR, RP11-44F14.1, ITIH5, KCNK3, STAC2, TBXA2R,
EPG5, CLP1, SH2D3A, AC083899.1, NUP107, RPL35AP26, SGK2, CHRNB4, RP1-296G17.3, CPT1C, RIMS2, BCKDHB, SYNPO2L, RP11-809N15.3, SETD3, VSIG1, STAG3L2, TRPV3, C2orf80, SLC10A5, MYCBPAP, GSTT4, AC005176.2, SPMIP5, GALNT16
